Organism: Candida albicans SC5314
Source: Gene Ontology annotations
Aspect: biological process
Evidence codes: IBA biological aspect of ancestor

Genes annotated directly (2):
- POL3 (DNA-directed DNA polymerase delta): involved in, IBA
- POL2 (DNA polymerase epsilon catalytic subunit): involved in, IBA

GO term: DNA replication proofreading
Correction of replication errors by DNA polymerase using a 3'-5' exonuclease activity.
Identifier: GO:0045004
Parent terms: is a DNA repair; is a DNA-templated DNA replication maintenance of fidelity
